# DOORS syndrome

Organism: Homo sapiens
Source: GenCC gene-disease validity submissions

Genes (2):
- ATP6V1B2 (ATPase H+ transporting V1 subunit B2): supportive (autosomal recessive, Orphanet) PMID:32873933; strong (autosomal dominant, PanelApp Australia) PMID:24913193 PMID:25915598
- TBC1D24 (TBC1 domain family member 24): strong (autosomal recessive, Ambry Genetics); definitive (autosomal recessive, ClinGen) PMID:20727515 PMID:20797691; strong (autosomal recessive, Labcorp Genetics (formerly Invitae)) PMID:20797691 PMID:23343562; supportive (autosomal recessive, Orphanet) PMID:24291220; 2 more

Identifier: MONDO:0009079
